Curated Gene Ontology annotations of one organism
Evidence codes: EXP inferred from experiment; IDA direct assay; ISS sequence or structural similarity

extracellular region (cellular component, GO:0005576)
- P84842 (Brevinin-2Ec): located in, IDA PMID:16394170
- P84909 (Prokineticin 1-like protein): located in, IDA PMID:16269346
- B3KYH4 (Temporin-SHa): located in, EXP PMID:18584916
- P84840 (Esculentin-1): located in, IDA PMID:16394170
- P84912 (Rugosin A-like peptide): located in, EXP PMID:16269346
- P84839 (Brevinin-1E): located in, IDA PMID:16394170
- D4YWD0 (Temporin-SHd): located in, EXP PMID:23116712
- B3KYH6 (Temporin-SHc): located in, EXP PMID:18584916
- D5GRW4 (Temporin-SHe): located in, ISS
- P84841 (Esculentin-1B): located in, IDA PMID:16394170
- D4YWD1 (Temporin-SHf): located in, EXP PMID:20308076

defense response to Gram-negative bacterium (biological process, GO:0050829)
- P84840: involved in, ISS PMID:8508915
- P84841: involved in, ISS PMID:8508915

defense response to Gram-positive bacterium (biological process, GO:0050830)
- P84840: involved in, ISS PMID:8508915
- P84841: involved in, ISS PMID:8508915

positive regulation of insulin secretion (biological process, GO:0032024)
- P84842: involved in, IDA PMID:16394170
- P84909: involved in, IDA PMID:16269346
- P84840: involved in, IDA PMID:16394170
- P84841: involved in, IDA PMID:16394170

Organism: Pelophylax saharicus
